Organism: Homo sapiens
Source: Enrichr library Enrichr Users Contributed Lists 2020
Set type: gene lists contributed by users
Resource: https://maayanlab.cloud/Enrichr

Genes (148):
SRGAP2, C4BPA, VASH2, CR2, INAVA, HSD11B1, EIF2D, SLC41A1, NAV1, KDM5B, KIF21B, PM20D1, UTP25, PKP1, NR5A2, TMEM183A, RUMY3, NUCKS1, CR1L, ZNF281, SOX13, KCNH1, LGR6, TRAF3IP3, TMEM183BP,
NEK2, PROX1, BTG2, SLC60A1, TNNT2, PHLDA3, ANGEL2, CTSE, PRELP, CD55, ARL8A, DSTYK, CSRP1, IL10, SPATA45, RNPEP, IKBKE, PTPRC, INTS7, NUAK2, RBBP5, RUMY1, ADORA1, YOD1, ZC3H11A,
KIF14, IRF6, FCMR, UBE2T, ETNK2, LPGAT1, CDK18, NENF, IPO9, SHISA4, RCOR3, RABIF, TNNI1, PLEKHA6, RPS6KC1, NSL1, CYB5R1, KLHL12, MYBPH, KISS1, ELK4, ATF3, NFASC, REN, CAMK1G,
PPP1R12B, IL24, TMEM81, CR1, SERTAD4, PLXNA2, PTPN7, ZBED6, OPTC, IGFN1, CD34, HHAT, SLC30A1, PIGR, AVPR1B, SLC45A3, ATP2B4, SYT14, GPR25, PPP2R5A, MDM4, DTL, DDX59, GOLT1A, RAB7B,
TMEM9, LAMB3, TATDN3, PPP1R15B, LMOD1, RUMY4, ZC3H11B, DYRK3, FLVCR1, PACC1, CHI3L1, LAX1, CACNA1S, LEMD1, MYOG, MAPKAPK2, CHIT1, TIMM17A, G0S2, RASSF5, SLC26A9, SYT2, ASCL5, FCAMR, IL19,
ADIPOR1, LAD1, PFKFB2, SNRPE, PTPN14, RD3, PIK3C2B, RAB29, KLHDC8A, PPFIA4, ELF3, TMCC2, GPR37L1, IL20, CD46, TRAF5, LRRN2, FMOD, CAMSAP2, SMYD2, RUMY2, CNTN2, BATF3

Gene set: Yes Father
